# uric

Organism: Homo sapiens
Source: Harmonizome dataset GeneRIF Biological Term Annotations
Set type: biological term
Association: gene-biological term associations from literature-supported statements describing functions of genes
Measurement: association by literature curation

Genes (46):
ABCC4, ABCG2, ADRB3, AIF1, B2M, BMP4, C5, CALM1, CCL2, CGA, COMT, CRP, CST3, DBH, DIP2C, EDN1, ESR1, FGF21, FGF23, HMGB1, IGF1, IL1B, INS, KDR, KHK,
KL, LEP, LPA, LRP2, MT1A, MTHFR, NLRP3, NOS3, NPPB, PAPPA, PRPS1, PTH, PTX3, RBP4, SLC17A3, SLC22A12, SLC2A9, SREBF1, TNF, UMOD, VEGFA
